Signaling by SCF-KIT
Homo sapiens, Enrichr library BioPlanet 2019

Set type: genes taking part in a curated pathway
Resource: https://tripod.nih.gov/bioplanet/

Genes (78):
- HRAS (HRas proto-oncogene, GTPase)
- RAF1 (Raf-1 proto-oncogene, serine/threonine kinase)
- PTPN6 (protein tyrosine phosphatase non-receptor type 6)
- STAT5B (signal transducer and activator of transcription 5B)
- KIT (KIT proto-oncogene, receptor tyrosine kinase)
- CHEK1 (checkpoint kinase 1)
- FOXO4 (forkhead box O4)
- AKT1 (AKT serine/threonine kinase 1)
- CDKN1A (cyclin dependent kinase inhibitor 1A)
- TEC (tec protein tyrosine kinase)
- JAK2 (Janus kinase 2)
- SOCS6 (suppressor of cytokine signaling 6)
- STAT3 (signal transducer and activator of transcription 3)
- FOXO3 (forkhead box O3)
- RAC1 (Rac family small GTPase 1)
- KRAS (KRas proto-oncogene, GTPase)
- AKT2 (AKT serine/threonine kinase 2)
- GAB2 (GRB2 associated binding protein 2)
- SRC (SRC proto-oncogene, non-receptor tyrosine kinase)
- GSK3B (glycogen synthase kinase 3 beta)
- NRAS (NRAS proto-oncogene, GTPase)
- GRB2 (growth factor receptor bound protein 2)
- MLST8 (MTOR associated protein MLST8)
- FES (FES proto-oncogene, tyrosine kinase)
- MTOR (mechanistic target of rapamycin kinase)
- THEM4 (thioesterase superfamily member 4)
- RPS6KB2 (ribosomal protein S6 kinase B2)
- AKT1S1 (AKT1 substrate 1)
- PIK3R3 (phosphoinositide-3-kinase regulatory subunit 3)
- PTPRU (protein tyrosine phosphatase receptor type U)
- MAP2K1 (mitogen-activated protein kinase kinase 1)
- MAPK3 (mitogen-activated protein kinase 3)
- GRB7 (growth factor receptor bound protein 7)
- STAT5A (signal transducer and activator of transcription 5A)
- STAT1 (signal transducer and activator of transcription 1)
- SH2B3 (SH2B adaptor protein 3)
- CASP9 (caspase 9)
- SOS1 (SOS Ras/Rac guanine nucleotide exchange factor 1)
- CHUK (component of inhibitor of nuclear factor kappa B kinase complex)
- CMA1 (chymase 1)
- MDM2 (MDM2 proto-oncogene)
- PIK3R1 (phosphoinositide-3-kinase regulatory subunit 1)
- BAD (BCL2 associated agonist of cell death)
- YWHAB (tyrosine 3-monooxygenase/tryptophan 5-monooxygenase activation protein beta)
- YES1 (YES proto-oncogene 1, Src family tyrosine kinase)
- CREB1 (cAMP responsive element binding protein 1)
- FYN (FYN proto-oncogene, Src family tyrosine kinase)
- MMP9 (matrix metallopeptidase 9)
- SOCS1 (suppressor of cytokine signaling 1)
- SH2B2 (SH2B adaptor protein 2)
- PTEN (phosphatase and tensin homolog)
- GRAP2 (GRB2 related adaptor protein 2)
- CDK1 (cyclin dependent kinase 1)
- TRIB3 (tribbles pseudokinase 3)
- CBL (Cbl proto-oncogene)
- MAPKAP1 (MAPK associated protein 1)
- PRKCA (protein kinase C alpha)
- PDPK1 (3-phosphoinositide dependent protein kinase 1)
- LCK (LCK proto-oncogene, Src family tyrosine kinase)
- CDKN1B (cyclin dependent kinase inhibitor 1B)
- FER (FER tyrosine kinase)
- FOXO1 (forkhead box O1)
- TSC2 (TSC complex subunit 2)
- AKT3 (AKT serine/threonine kinase 3)
- LYN (LYN proto-oncogene, Src family tyrosine kinase)
- MAPK1 (mitogen-activated protein kinase 1)
- MAP2K2 (mitogen-activated protein kinase kinase 2)
- GRB10 (growth factor receptor bound protein 10)
- PHLPP1 (PH domain and leucine rich repeat protein phosphatase 1)
- VAV1 (vav guanine nucleotide exchange factor 1)
- PIK3R2 (phosphoinositide-3-kinase regulatory subunit 2)
- RICTOR (RPTOR independent companion of MTOR complex 2)
- NR4A1 (nuclear receptor subfamily 4 group A member 1)
- PTPN11 (protein tyrosine phosphatase non-receptor type 11)
- GRAP (GRB2 related adaptor protein)
- KITLG (KIT ligand)
- PIK3CA (phosphatidylinositol-4,5-bisphosphate 3-kinase catalytic subunit alpha)
- GSK3A (glycogen synthase kinase 3 alpha)
